Organism: Homo sapiens
Source: ChEA3 tissue library, cervix
Content: genes co-expressed with the factor in samples of this tissue

Co-expressed genes (300):
PRKAG2, C3orf38, CEP15, HDAC9, ZNF468, MACC1, ZNF595, ZNF91, PLD5, FABP5, GSKIP, CTSH, GJB2, AASDHPPT, MOB1A, NLRP2, C21orf91, STEAP2, RCAN3, TMEM255B, CD40, ZNF790, STAM2, CCND2, SUSD6,
TMCC3, BACH2, TNNI1, SLC8A1, VPS4B, AKT3, SLC52A3, HMGB1, SMIM3, CLDND1, SNX6, IL1RAP, PTMAP5, RAC2, UBE2V1, OCLN, MT1X, ZNF28, FRMD4B, UBE2N, NIPSNAP3A, DHX29, PAFAH1B2, SEPTIN7, SIRPA,
DSE, LGALS8, CHRNB1, CDH1, CA2, GTF2F2, RAB7B, MYL12B, C1D, SNRPB2, APBA2, ZNF518B, FRMD4A, ZNF22, RBBP9, FHOD3, ADAM19, MTSS1, LRRC8C, GNA15, APOBEC3F, PLEKHB2, MAP9, SELENOT, SELENOW,
LAP3, VTA1, ITGA4, RIOX2, CSTA, ERVMER34-1, SUMO2, BCAP29, ZHX2, SQOR, NRG1, RAB18, B4GALT6, ZNF256, FOXD1, TTC9, ARPC2, ZNF542P, SREK1IP1, TNFSF10, TTC5, MYEF2, SOCS2, GJB6, ZNF876P,
IFT57, HBS1L, ZNF486, ETS1, SDR42E1, PLEKHF2, CDC42, DUSP10, STK4, DNAJB6, POPDC1, SYPL1, ARG2, INTS12, ZNF415, WASF3, MLF1, LL22NC03-80A10.6, ZFP30, B3GNT5, ZNF736, HOXA1, ZNF391, ENPP4, ABRACL,
ZNF699, ZNF470, LPAR3, ZFP36L1, AMZ2, SH3BGRL2, SMOC2, ZDHHC20, MT1L, ZNF525, MB21D2, ANAPC13, OSTF1, RALA, PNMA8A, PTPN1, SERPINA1, HHIP, RP11-382N13.1, DUSP6, FAM110A, TAF1A, MREG, CRYL1, ZNF878,
BARX2, REEP3, FYTTD1, CRYBG1, ARL4C, CD38, ELF1, SAMHD1, RNF14, ZCCHC10, ANXA1, ELK3, C2CD4C, MAGEE1, ZNF85, NPHS1, ARL13B, MAP1LC3B2, MTM1, INPP4B, PAQR7, ZNF702P, RPL21P13, AC006116.27, TSPAN14,
CHMP2B, RPF2, LRRC49, BLZF1, ZNF141, TMEM128, RAP2B, EMP1, DAPP1, KCP, XRN2, ARRDC4, XDH, ZCCHC17, KRT6A, RBBP8, APOBEC3G, TMC4, ZNF329, GET1, SEC23B, METTL14, ABI1, MAOA, LY75-CD302,
RNF2, ABTB3, TXNL1, PLSCR1, AREG, RAP1B, ZNF625, CALM1, HSP90AA4P, ROCK1, GBP3, AC092798.2, ANO1, ELAVL2, B3GALNT1, RGS12, RSU1, ATP8B1, ZNF813, VSTM2L, TMEM144, TFCP2L1, ACTR3, TAF12, RAP1GDS1,
CLCA3P, SUMO1, ZNF730, SH3BP1, EMB, ISM2, INIP, HMGA2, MAL2, CAPZA1, RP11-146N23.1, POMP, PCTP, SNX20, SERPINB2, SCP2, RBIS, TDRP, ARK2N, BLNK, COMMD8, NIN, BCL11B, CSNK2A1, SEC62,
GM2A, MED6, CNTN1, HAS2, INSYN2B, INAVA, PLEKHO1, DNAJC25-GNG10, RPL12P13, VENTX, ARID3B, HSD17B3, NRIP3, AC074141.1, ESF1, FMO3, ZNF845, TMA16, PSMF1, REST, EIF5A2, FCGR1A, MED4, PAQR9, KBTBD11,
MBOAT2, PLPPR5, MAP3K7CL, DNAJC3, PTHLH, TAF1B, PARP11, CTSV, CXorf49, CXorf49B, ZNF662, RP11-553N16.1, INHBA, EIF4E3, ICA1, ALDH1A3, FABP5P7, NFKB1, STK17B, CD274, BEX1, CORO1A, NAA20, ATP6V1D, TMEM176B

Transcription factor: ZNF551 (zinc finger protein 551)
